Disease: autosomal recessive congenital ichthyosis 4B
Species: Xenopus tropicalis
Database: Alliance of Genome Resources disease annotations
Description: An autosomal recessive congenital ichthyosis characterized by severe neonatal ichthyosis with bilateral ectropion and eclabium, flattened and rudimentary nose and ears, constricting bands around the extremities and frequently lethality during infancy that has material basis in homozygous or compound heterozygous mutation in the ABCA12 gene on chromosome 2q35.
Identifier: DOID:0060713
Synonyms: ARCI4B; congenital ichthyosis, autosomal recessive 4B (harlequin); harlequin baby syndrome; harlequin fetus; harlequin ichthyoses; harlequin ichthyosis
Parent terms: is a autosomal recessive congenital ichthyosis
Evidence codes: IEA electronic annotation

Associated genes (4):
- abca12 (ATP binding cassette subfamily A member 12): implicated via orthology, IEA based on ABCA12 (Hsa), Abca12 (Mmu)
- LOC116407817 (ATP-binding cassette sub-family A member 12-like): implicated via orthology, IEA based on ABCA12 (Hsa), Abca12 (Mmu)
- piga (phosphatidylinositol glycan anchor biosynthesis class A): implicated via orthology, IEA based on Piga (Mmu)
- prss8 (serine protease 8): implicated via orthology, IEA based on Prss8 (Mmu)
